Organism: Rattus norvegicus
Source: Gene Ontology annotations
Aspect: biological process
Evidence codes: ISO sequence orthology; ISS sequence or structural similarity

Genes annotated directly (3):
- Col27a1 (collagen type XXVII alpha 1 chain): acts upstream of or within, ISO
- Poc1a (POC1 centriolar protein A): acts upstream of or within, ISO
- Tsku (tsukushi, small leucine rich proteoglycan): involved in, ISS

Further genes annotated to more specific terms (6):
Cst5, Ctdspl2, Ext1, Rarg, Sox9, Tgfbr2

GO term: growth plate cartilage chondrocyte development
The progression of a growth plate cartilage chondrocyte over time from after its fate commitment to the mature cell.
Identifier: GO:0003431
Parent terms: is a chondrocyte development involved in endochondral bone morphogenesis; part of growth plate cartilage chondrocyte differentiation
Child terms with annotated genes: growth plate cartilage chondrocyte growth (6)
